Organism: Gallus gallus
Source: Gene Ontology annotations
Aspect: biological process
Evidence codes: IEA electronic annotation

Genes annotated directly (3):
- MTA1 (metastasis associated 1): involved in, IEA
- LRRK2 (leucine rich repeat kinase 2): involved in, IEA
- RBX1 (ring-box 1): involved in, IEA

GO term: positive regulation of protein autoubiquitination
Any process that activates or increases the frequency, rate or extent of protein autoubiquitination.
Identifier: GO:1902499
Synonyms: positive regulation of protein auto-ubiquitination; positive regulation of protein auto-ubiquitinylation; positive regulation of protein autoubiquitinylation; positive regulation of protein self-ubiquitination; positive regulation of protein self-ubiquitinylation; up regulation of protein auto-ubiquitination
Parent terms: is a positive regulation of protein ubiquitination; is a regulation of protein autoubiquitination
Regulates: positively regulates protein autoubiquitination
